HNRNPH2 (Homo sapiens): relations recorded in MSigDB transcription factor motif sets

HNRNPH2 has its expression controlled by ARNT; ATP12A; CEBPD; GABPA; GABPB2; MAZ; MYC; PAX2; PAX4; RFX1; SP1; SREBF1; STAT1; XBP1.